Relations of Homo sapiens PLCB4 in curated interaction databases, through Pathway Commons

PLCB4 interacts with ABCF1 (DIP) [PMID 26751641]; AP2A1 (DIP) [PMID 26751641]; C19orf53 (DIP) [PMID 26751641]; CDC42 (BioGRID) [PMID 31871319]; CHD1 (DIP) [PMID 26751641]; COPB2 (DIP) [PMID 26751641]; DDX24 (DIP) [PMID 26751641]; DHX9 (DIP) [PMID 26751641]; DPP4 (BioGRID) [PMID 34709727]; GRIN1 (IntAct) [PMID 16767099]; HNRNPL (BioGRID) [PMID 28611215]; KDM1A (IntAct/DIP) [PMID 26751641]; KIF2A (DIP) [PMID 26751641]; MAP1LC3B (BioGRID) [PMID 33545068]; MAPT (IntAct) [PMID 35063084]; MEOX2 (BioGRID) [PMID 32296183]; MTHFD1 (DIP) [PMID 26751641]; NIPSNAP2 (DIP) [PMID 26751641]; NLGN3 (IntAct/BioGRID) [PMID 25464930]; PRDX1 (DIP) [PMID 26751641]; RAB11A (BioGRID) [PMID 37232246]; RAB25 (BioGRID) [PMID 37232246]; RAC1 (BioGRID) [PMID 31871319]; RAC2 (BioGRID) [PMID 31871319]; RAC3 (BioGRID) [PMID 31871319].
PLCB4 interacts with REL (IntAct/BioGRID) [PMID 25416956]; RHOA (BioGRID) [PMID 31871319]; RHOB (BioGRID) [PMID 31871319]; RHOC (BioGRID) [PMID 31871319]; RHOD (BioGRID) [PMID 31871319]; RHOF (BioGRID) [PMID 31871319]; RHOG (BioGRID) [PMID 31871319]; RHOH (BioGRID) [PMID 31871319]; RHOJ (BioGRID) [PMID 31871319]; RHOQ (BioGRID) [PMID 31871319]; RHOV (BioGRID) [PMID 31871319]; SFPQ (DIP) [PMID 26751641]; SMC2 (DIP) [PMID 26751641]; SRSF3 (DIP) [PMID 26751641]; TP53 (BioGRID) [PMID 32807901]; XRN2 (DIP) [PMID 26751641].